# facial nerve

Organism: Mus musculus
Source: Alliance of Genome Resources curated wild-type expression
Aspect: anatomical structure

Genes expressed here (31):
- Arf4 (ARF GTPase 4): (TS23, RNA in situ) PMID:21267068
- Avil (advillin): (TS22, knock-in reporter) PMID:18160648; (TS28, knock-in reporter) PMID:18160648; 2 more
- Ccl2 (C-C motif chemokine ligand 2): (TS23, RNA in situ) PMID:21267068
- Cdh2 (cadherin 2): (TS20, immunohistochemistry) PMID:9240562
- Chat (choline O-acetyltransferase): (TS26, immunohistochemistry) PMID:7903221
- Chst8 (carbohydrate sulfotransferase 8): (TS23, RNA in situ) PMID:21267068
- Cntn2 (contactin 2): (TS22, immunohistochemistry) PMID:8089271; (TS21, immunohistochemistry) PMID:8089271; 1 more
- Crabp2 (cellular retinoic acid binding protein II): (TS22, RNA in situ) PMID:1333403
- Dnajb5 (DnaJ heat shock protein family (Hsp40) member B5): (TS23, RNA in situ) PMID:21267068
- Ephb2 (Eph receptor B2): (TS20, knock-in reporter) PMID:10839360
- Gpr37 (G protein-coupled receptor 37): (TS23, RNA in situ) PMID:21267068
- Isl1 (ISL1 transcription factor, LIM/homeodomain): (TS20, RNA in situ) PMID:8967950
- Lypd1 (Ly6/Plaur domain containing 1): (TS23, RNA in situ) PMID:21267068
- Nefm (neurofilament, medium polypeptide): (TS26, immunohistochemistry) PMID:12223417; (TS20, immunohistochemistry) PMID:21925156
- Ntrk3 (neurotrophic tyrosine kinase, receptor, type 3): (TS21, RNA in situ) PMID:8223273
- Phox2a (paired-like homeobox 2a): (TS21, knock-in reporter) PMID:10882479
- Plp1 (proteolipid protein (myelin) 1): (TS20, RNA in situ) PMID:7869079; (TS21, immunohistochemistry) PMID:15139298
- Pmp22 (peripheral myelin protein 22): (TS28, RNA in situ) PMID:8847735
- Podxl2 (podocalyxin-like 2): (TS22, RNA in situ) PMID:15953540
- Ptprg (protein tyrosine phosphatase receptor type G): (TS22, knock-in reporter) PMID:16782895
- Rbfox1 (RNA binding protein, fox-1 homolog (C. elegans) 1): (TS22, RNA in situ) PMID:21346316
- Ret (ret proto-oncogene): (TS20, RNA in situ) PMID:8967950
- Sema6c (sema domain, transmembrane domain (TM), and cytoplasmic domain, (semaphorin) 6C): (TS22, RNA in situ) PMID:17029982
- Slc25a39 (solute carrier family 25, member 39): (TS23, RNA in situ) PMID:21267068
- Sncg (synuclein, gamma): (TS28, immunohistochemistry) PMID:14585981
- Sparc (secreted acidic cysteine rich glycoprotein): (TS21, immunohistochemistry) PMID:18366138; (TS28, immunohistochemistry) PMID:18366138
- Tmcc1 (transmembrane and coiled coil domains 1): (TS22, RNA in situ) PMID:15953540
- Trp53inp2 (transformation related protein 53 inducible nuclear protein 2): (TS21, RNA in situ) PMID:17238154
- Tubb3 (tubulin, beta 3 class III): (TS26, immunohistochemistry) PMID:37181748; (TS28, immunohistochemistry) PMID:18366138; 1 more
- Uqcc1 (ubiquinol-cytochrome c reductase complex assembly factor 1): (TS22, RNA in situ) PMID:11118897
- Zdhhc2 (zinc finger, DHHC domain containing 2): (TS23, RNA in situ) PMID:21267068

Identifier: EMAPA:17796
Parent terms: is a cranial nerve
Child terms with annotated genes: facial nerve chorda tympani branch (1)
